Disease: 46,XX sex reversal 5
Species: Drosophila melanogaster
Database: Alliance of Genome Resources disease annotations
Description: A 46,XX sex reversal that is characterized by genital virilization in 46,XX individuals, associated with congenital heart disease and variable somatic anomalies including blepharophimosis-ptosis-epicanthus inversus syndrome and congenital diaphragmatic hernia and that has material basis in heterozygous mutation in the NR2F2 gene on chromosome 15q26.
Identifier: DOID:0080943
Synonyms: SRXX5
Parent terms: is a autosomal dominant disease; is a 46,XX sex reversal
Evidence codes: IEA electronic annotation

Associated genes (1):
- svp (seven up): implicated via orthology, IEA based on NR2F2 (Hsa)
